Organism: Homo sapiens
Source: Human Phenotype Ontology gene annotations
Further genes annotated only to more specific terms: 2014

Genes with this phenotype in their diseases (128):
- AASS (aminoadipate-semialdehyde synthase): Hyperlysinemia (ORPHA:2203, occasional)
- ABCB7 (ATP binding cassette subfamily B member 7): X-linked sideroblastic anemia with ataxia (OMIM:301310, 1/1)
- ADCY5 (adenylate cyclase 5): Benign hereditary chorea (ORPHA:1429, very frequent)
- AR (androgen receptor): Kennedy disease (ORPHA:481, very frequent)
- ATAD1 (ATPase family AAA domain containing 1): Hereditary hyperekplexia (ORPHA:3197, very frequent)
- ATM (ATM serine/threonine kinase): Ataxia-telangiectasia (ORPHA:100, very frequent)
- ATP8A2 (ATPase phospholipid transporting 8A2): Dysequilibrium syndrome (ORPHA:1766, frequent)
- ATRX (ATRX chromatin remodeler): X-linked alpha-thalassemia-intellectual disability syndrome (ORPHA:847, occasional)
- B3GALNT2 (beta-1,3-N-acetylgalactosaminyltransferase 2): Muscle-eye-brain disease (ORPHA:588, frequent)
- CA8 (carbonic anhydrase 8 (inactive)): Dysequilibrium syndrome (ORPHA:1766, frequent)
- CCT3 (chaperonin containing TCP1 subunit 3): neurodevelopmental disorder with speech or visual impairment and brain hypomyelination (OMIM:621034, 1/1)
- CDKL5 (cyclin dependent kinase like 5): Atypical Rett syndrome (ORPHA:3095, very frequent)
- CEP126 (centrosomal protein 126): Monomelic amyotrophy (ORPHA:65684, occasional)
- CHRNG (cholinergic receptor nicotinic gamma subunit): Autosomal recessive multiple pterygium syndrome (ORPHA:2990, frequent)
- CLCN6 (Cl-/H+ antiporter 6): neuronal ceroid lipofuscinosis 15 (OMIM:619173, 1/3)
- CLCN7 (Cl-/H+ antiporter 7): Autosomal recessive malignant osteopetrosis (ORPHA:667, very frequent)
- CPLANE1 (ciliogenesis and planar polarity effector complex subunit 1): Monomelic amyotrophy (ORPHA:65684, occasional)
- CPLX1 (complexin 1): Wolf-Hirschhorn syndrome (ORPHA:280, occasional)
- CRPPA (CDP-L-ribitol pyrophosphorylase A): Muscle-eye-brain disease (ORPHA:588, frequent)
- CTBP1 (C-terminal binding protein 1): Wolf-Hirschhorn syndrome (ORPHA:280, occasional)
- DCC (DCC netrin 1 receptor): Familial congenital mirror movements (ORPHA:238722, frequent)
- DNAJC6 (DnaJ heat shock protein family (Hsp40) member C6): Atypical juvenile parkinsonism (ORPHA:391411, frequent)
- DNAL4 (dynein axonemal light chain 4): Familial congenital mirror movements (ORPHA:238722, frequent)
- DST (dystonin): congenital myopathy 29 (OMIM:621510, 1/14)
- EIF2AK2 (eukaryotic translation initiation factor 2 alpha kinase 2): Early-onset generalized limb-onset dystonia (ORPHA:256, very frequent)
- ELOVL4 (ELOVL fatty acid elongase 4): Spinocerebellar ataxia type 34 (ORPHA:1955, frequent)
- FDXR (ferredoxin reductase): Optic atrophy-ataxia-peripheral neuropathy-global developmental delay syndrome (ORPHA:543470, occasional)
- FKRP (fukutin related protein): Muscle-eye-brain disease (ORPHA:588, frequent)
- FKTN (fukutin): Muscle-eye-brain disease (ORPHA:588, frequent)
- GABBR2 (gamma-aminobutyric acid type B receptor subunit 2): Atypical Rett syndrome (ORPHA:3095, very frequent)
- GAMT (guanidinoacetate N-methyltransferase): Guanidinoacetate methyltransferase deficiency (ORPHA:382, frequent)
- GLRA1 (glycine receptor alpha 1): Hereditary hyperekplexia (ORPHA:3197, very frequent)
- GLRB (glycine receptor beta): Hereditary hyperekplexia (ORPHA:3197, very frequent)
- GMPPB (GDP-mannose pyrophosphorylase B): Muscle-eye-brain disease (ORPHA:588, frequent)
- GPHN (gephyrin): Hereditary hyperekplexia (ORPHA:3197, very frequent)
- GRIN1 (glutamate ionotropic receptor NMDA type subunit 1): Bilateral generalized polymicrogyria (ORPHA:208447, frequent)
- HPRT1 (hypoxanthine phosphoribosyltransferase 1): Lesch-Nyhan syndrome (ORPHA:510, very frequent)
- HSD17B10 (hydroxysteroid 17-beta dehydrogenase 10): HSD10 disease, atypical type (ORPHA:85295, very frequent)
- IARS2 (isoleucyl-tRNA synthetase 2, mitochondrial): Leigh syndrome (ORPHA:506, very frequent)
- ITPR1 (inositol 1,4,5-trisphosphate receptor type 1): Aniridia-cerebellar ataxia-intellectual disability syndrome (ORPHA:1065, frequent)
- JPH3 (junctophilin 3): Huntington disease-like 2 (ORPHA:98934, frequent)
- KCNA1 (potassium voltage-gated channel subfamily A member 1): Hereditary continuous muscle fiber activity (ORPHA:972, very frequent)
- KICS2 (KICSTOR subunit 2): autosomal recessive intellectual developmental disorder 83 (OMIM:621100, 3/5)
- LARGE1 (LARGE xylosyl- and glucuronyltransferase 1): Muscle-eye-brain disease (ORPHA:588, frequent)
- LETM1 (leucine zipper and EF-hand containing transmembrane protein 1): Wolf-Hirschhorn syndrome (ORPHA:280, occasional)
- LRPPRC (leucine rich pentatricopeptide repeat containing): Congenital lactic acidosis, Saguenay-Lac-Saint-Jean type (ORPHA:70472, frequent)
- LYST (lysosomal trafficking regulator): Attenuated Chédiak-Higashi syndrome (ORPHA:352723, occasional)
- MARS1 (methionyl-tRNA synthetase 1): Autosomal recessive spastic paraplegia type 70 (ORPHA:401835, frequent)
- MCCC1 (methylcrotonyl-CoA carboxylase subunit 1): 3-methylcrotonyl-CoA carboxylase deficiency (ORPHA:6, frequent)
- MCCC2 (methylcrotonyl-CoA carboxylase subunit 2): 3-methylcrotonyl-CoA carboxylase deficiency (ORPHA:6, frequent)
- MECP2 (methyl-CpG binding protein 2): Atypical Rett syndrome (ORPHA:3095, very frequent)
- MMADHC (metabolism of cobalamin associated D): Methylmalonic acidemia with homocystinuria, type cblD (ORPHA:79283, very frequent)
- MMUT (methylmalonyl-CoA mutase): Vitamin B12-unresponsive methylmalonic acidemia type mut- (ORPHA:79312, occasional)
- MSL3 (MSL complex subunit 3): Basilicata-Akhtar syndrome (OMIM:301032, 2/15)
- MT-ND5 (mitochondrially encoded NADH dehydrogenase 5): MERRF (ORPHA:551, very frequent)
- MT-RNR1 (mitochondrially encoded 12S RNA): MERRF (ORPHA:551, very frequent)
- MT-TF (mitochondrially encoded tRNA phenylalanine): MERRF (ORPHA:551, very frequent)
- MT-TH (mitochondrially encoded tRNA histidine): MERRF (ORPHA:551, very frequent)
- MT-TK (mitochondrially encoded tRNA lysine): MERRF (ORPHA:551, very frequent)
- MT-TL1 (mitochondrially encoded tRNA leucine 1 (UUA/G)): MERRF (ORPHA:551, very frequent)
- MT-TP (mitochondrially encoded tRNA proline): MERRF (ORPHA:551, very frequent)
- MT-TQ (mitochondrially encoded tRNA glutamine): MERRF (ORPHA:551, very frequent)
- MT-TS1 (mitochondrially encoded tRNA serine 1 (UCN)): MERRF (ORPHA:551, very frequent)
- MT-TS2 (mitochondrially encoded tRNA serine 2 (AGU/C)): MERRF (ORPHA:551, very frequent)
- MTRR (5-methyltetrahydrofolate-homocysteine methyltransferase reductase): Methylcobalamin deficiency type cblE (ORPHA:2169, frequent)
- MYH3 (myosin heavy chain 3): Autosomal recessive multiple pterygium syndrome (ORPHA:2990, frequent)
- MYO5A (myosin VA): Griscelli syndrome type 1 (ORPHA:79476, very frequent); Neuroectodermal melanolysosomal disease (ORPHA:33445, very frequent)
- NELFA (negative elongation factor complex member A): Wolf-Hirschhorn syndrome (ORPHA:280, occasional)
- NEU1 (neuraminidase 1): Sialidosis type 1 (ORPHA:812, very frequent)
- NGLY1 (N-glycanase 1): congenital disorder of deglycosylation 1 (OMIM:615273, 2/2)
- NKX2-1 (NK2 homeobox 1): Benign hereditary chorea (ORPHA:1429, very frequent)
- NOTCH2NLC (notch 2 N-terminal like C): Neuronal intranuclear inclusion disease (ORPHA:2289, very frequent)
- NSD2 (nuclear receptor binding SET domain protein 2): Wolf-Hirschhorn syndrome (ORPHA:280, occasional)
- NTN1 (netrin 1): Familial congenital mirror movements (ORPHA:238722, frequent)
- NTNG1 (netrin G1): Atypical Rett syndrome (ORPHA:3095, very frequent)
- OCA2 (OCA2 melanosomal transmembrane protein): Angelman syndrome due to maternal 15q11q13 deletion (ORPHA:98794, occasional)
- OCLN (occludin): Pseudo-TORCH syndrome type 1 (ORPHA:1229, frequent)
- OGDH (oxoglutarate dehydrogenase): Oxoglutaric aciduria (ORPHA:31, frequent)
- OSTM1 (osteoclastogenesis associated transmembrane protein 1): Autosomal recessive malignant osteopetrosis (ORPHA:667, very frequent)
- PAX6 (paired box 6): Aniridia-cerebellar ataxia-intellectual disability syndrome (ORPHA:1065, frequent)
- PDE8B (phosphodiesterase 8B): Autosomal dominant striatal neurodegeneration (ORPHA:228169, very frequent)
- PEX1 (peroxisomal biogenesis factor 1): Neonatal adrenoleukodystrophy (ORPHA:44, very frequent)
- PEX10 (peroxisomal biogenesis factor 10): Neonatal adrenoleukodystrophy (ORPHA:44, very frequent)
- PEX11B (peroxisomal biogenesis factor 11 beta): Neonatal adrenoleukodystrophy (ORPHA:44, very frequent)
- PEX12 (peroxisomal biogenesis factor 12): Neonatal adrenoleukodystrophy (ORPHA:44, very frequent)
- PEX13 (peroxisomal biogenesis factor 13): Neonatal adrenoleukodystrophy (ORPHA:44, very frequent)
- PEX14 (peroxisomal biogenesis factor 14): Neonatal adrenoleukodystrophy (ORPHA:44, very frequent)
- PEX16 (peroxisomal biogenesis factor 16): Neonatal adrenoleukodystrophy (ORPHA:44, very frequent)
- PEX19 (peroxisomal biogenesis factor 19): Neonatal adrenoleukodystrophy (ORPHA:44, very frequent)
- PEX2 (peroxisomal biogenesis factor 2): Neonatal adrenoleukodystrophy (ORPHA:44, very frequent)
- PEX26 (peroxisomal biogenesis factor 26): Neonatal adrenoleukodystrophy (ORPHA:44, very frequent)
- PEX3 (peroxisomal biogenesis factor 3): Neonatal adrenoleukodystrophy (ORPHA:44, very frequent)
- PEX5 (peroxisomal biogenesis factor 5): Neonatal adrenoleukodystrophy (ORPHA:44, very frequent)
- PEX6 (peroxisomal biogenesis factor 6): Neonatal adrenoleukodystrophy (ORPHA:44, very frequent)
- PGAP1 (post-GPI attachment to proteins inositol deacylase 1): Autosomal recessive spastic paraplegia type 67 (ORPHA:401820, frequent)
- PIGG (phosphatidylinositol glycan anchor biosynthesis class G (EMM blood group)): Wolf-Hirschhorn syndrome (ORPHA:280, occasional)
- PODXL (podocalyxin like): Atypical juvenile parkinsonism (ORPHA:391411, frequent)
- POLG (DNA polymerase gamma, catalytic subunit): Recessive mitochondrial ataxia syndrome (ORPHA:94125, frequent); Alpers-Huttenlocher syndrome (ORPHA:726, frequent)
- POMGNT1 (protein O-linked mannose N-acetylglucosaminyltransferase 1 (beta 1,2-)): Muscle-eye-brain disease (ORPHA:588, frequent)
- POMT1 (protein O-mannosyltransferase 1): Muscle-eye-brain disease (ORPHA:588, frequent)
- POMT2 (protein O-mannosyltransferase 2): Muscle-eye-brain disease (ORPHA:588, frequent)
- RAB39B (RAB39B, member RAS oncogene family): Early-onset parkinsonism-intellectual disability syndrome (ORPHA:2379, very frequent)
- RAB3GAP2 (RAB3 GTPase activating non-catalytic protein subunit 2): Autosomal recessive spastic paraplegia type 69 (ORPHA:401830, frequent)
- RAD51 (RAD51 recombinase): Familial congenital mirror movements (ORPHA:238722, frequent)
- SARDH (sarcosine dehydrogenase): Sarcosinemia (ORPHA:3129, occasional)
- SHQ1 (SHQ1, H/ACA ribonucleoprotein assembly factor): Early-onset generalized limb-onset dystonia (ORPHA:256, very frequent)
- SLC2A1 (solute carrier family 2 member 1): Hereditary cryohydrocytosis with reduced stomatin (ORPHA:168577, occasional)
- SLC46A1 (solute carrier family 46 member 1): Hereditary folate malabsorption (ORPHA:90045, very frequent)
- SLC6A5 (solute carrier family 6 member 5): Hereditary hyperekplexia (ORPHA:3197, very frequent)
- SMC1A (structural maintenance of chromosomes 1A): Atypical Rett syndrome (ORPHA:3095, very frequent)
- SNX10 (sorting nexin 10): Autosomal recessive malignant osteopetrosis (ORPHA:667, very frequent)
- SPTBN1 (spectrin beta, non-erythrocytic 1): developmental delay, impaired speech, and behavioral abnormalities (OMIM:619475, 2/29)
- SYNJ1 (synaptojanin 1): Atypical juvenile parkinsonism (ORPHA:391411, frequent)
- TCIRG1 (T cell immune regulator 1, ATPase H+ transporting V0 subunit a3): Autosomal recessive malignant osteopetrosis (ORPHA:667, very frequent)
- TELO2 (telomere maintenance 2): TELO2-related intellectual disability-neurodevelopmental disorder (ORPHA:488642, frequent); TELO2-related intellectual disability-neurodevelopmental disorder (OMIM:616954)
- TNFSF11 (TNF superfamily member 11): Autosomal recessive malignant osteopetrosis (ORPHA:667, very frequent)
- TOR1A (torsin family 1 member A): Early-onset generalized limb-onset dystonia (ORPHA:256, very frequent)
- TREM2 (triggering receptor expressed on myeloid cells 2): Nasu-Hakola disease (ORPHA:2770, frequent)
- TUBB2B (tubulin beta 2B class IIb): Dysequilibrium syndrome (ORPHA:1766, frequent)
- TWNK (twinkle mtDNA helicase): Infantile-onset spinocerebellar ataxia (ORPHA:1186, very frequent)
- TYROBP (transmembrane immune signaling adaptor TYROBP): Nasu-Hakola disease (ORPHA:2770, frequent)
- UBE3A (ubiquitin protein ligase E3A): Angelman syndrome due to maternal 15q11q13 deletion (ORPHA:98794, occasional); Angelman syndrome due to a point mutation (ORPHA:411511, occasional)
- VLDLR (very low density lipoprotein receptor): Dysequilibrium syndrome (ORPHA:1766, frequent)
- WARS2 (tryptophanyl tRNA synthetase 2, mitochondrial): WARS2-related combined oxidative phosphorylation defect (ORPHA:572798, very frequent)
- WDR81 (WD repeat domain 81): Dysequilibrium syndrome (ORPHA:1766, frequent)
- ZC4H2 (zinc finger C4H2-type containing): Wieacker-Wolff syndrome (ORPHA:3454, very frequent)
- ZFR (zinc finger RNA binding protein): Autosomal recessive spastic paraplegia type 71 (ORPHA:401840, frequent)
- ZNHIT3 (zinc finger HIT-type containing 3): PEHO syndrome (ORPHA:2836, very frequent)

Genes in whose patients this phenotype was looked for and not seen (1):
- NAV3 : neurodevelopmental disorder with poor or absent speech, dysmorphic facies, and behavioral abnormalities (OMIM:621182, 0/5)

Phenotype: Abnormality of movement
An abnormality of movement with a neurological basis characterized by changes in coordination and speed of voluntary movements.
Identifier: HP:0100022
Synonyms: Movement disorder; Unusual movement
Parent terms: is a Abnormal nervous system physiology
Child terms with annotated genes: Frontal release signs (4); Gait disturbance (1345); Dystonia (593); Postural instability (110); Diminished movement (89); Myokymia (19); Abnormal head movements (51); Hyperkinetic movements (45); Abnormal posturing (7); Involuntary movements (1146); Muscle fibrillation (100); Asterixis (5); Astasia (1); Stooped posture (12); Abnormal reflex (1237); Synkinesis (35); Cerebral palsy (194); Dyskinesia (222)
